Organism: Mus musculus
Source: Enrichr library Allen Brain Atlas
Set type: genes expressed above or below the brain average in a brain structure
Resource: http://www.brain-map.org/

Up-regulated or higher (301):
Gna13, Lgr4, Card6, Neurod1, Atp2a3, Hk2, Itgb1bp1, Mapkbp1, Dnali1, Slc35e4, Cyth3, Lrch1, Cbln3, Chn2, Odf2, Ptprc, Eps8l3, Abcd3, Zfp687, Tspan15, Nat8b-ps, Lrig1, Foxk2, Tex261, Wnt3,
Prpf38b, Tmem204, Arhgap5, Itga3, Hif3a, Foxa2, Pi16, Nkain4, Hsd11b1, Ebf1, Col18a1, Kcnt1, Foxp4, Them4, Asph, Gpr55, Prss57, Rfx4, Ablim1, Ptpn22, Dnajc3, Phactr4, Cep72, Psd2, Hes3,
Fam107a, Ptch1, Tmem47, Arap1, Dap, Rdh11, Tnc, Cep120, C1ORF21, C3ORF58, Adgrg6, Dusp5, Dao, Tfcp2l1, Mcc, Wiz, Dnm3, Boc, Hcn4, Tacr2, Impdh1, Fgd3, Slc25a18, CLCA4, Nwd1,
Myorg, Syne2, Grid2, Catsper1, Gm2a, Lfng, Rusc1, Sned1, Grm4, Ppp6r2, A2m, Plxdc1, Hdac8, Ccdc28b, Lin28a, Uap1l1, Pdp2, Cxcr1, Rps6ka1, Nobox, Cdh15, Fam78b, Alpk2, Slc22a4, Grm1,
MRGPRX4, Timp4, Selenon, Rgl3, Syne1, Mmp25, Jup, Tst, Stk17b, Frem1, Exph5, Pcp2, Cherp, Prkg1, Hepacam, Tmem41a, Acsbg1, Prag1, Pla2g2e, Gdf10, Pcdhgc3, Tatdn3, Bcar1, Corin, Arhgef37,
Dgkd, Slc35d1, Aqp4, Ltbp2, Chml, Itpripl2, Slc9a5, Chd7, Or1l8, Appl2, Snrk, Pax7, Hunk, G6pdx, Dytn, Slc9a3, Hopx, C19ORF45, Lgi4, Tbx3, Mybpc3, Fgf7, Fem1c, Smad5, Slc1a6,
Ntn1, Cep295nl, Dck, Tjp2, Gprc5c, Rab43, Ptprr, Erc1, Hbegf, B3gnt5, Kcnn3, Pogk, Commd2, Lcat, Btg1, Rnh1, Ptprz1, Ly75, Calhm2, Tut4, Stk36, Slc20a2, Pkp3, Fam117a, Slc35c1,
Gpr63, Creg1, Zic2, Mmp24, Pkd2l2, Specc1, Casq2, Galnt13, Pappa2, Strn3, Mybpc1, Pitpnm1, Lims2, Zkscan14, Cnksr3, Max, Mtus1, Kit, Zbtb46, Trpc3, Prdm16, Rprd1b, Arhgap31, Aff1, Astn2,
Mrpl9, Plekhg2, Pcsk6, Gria4, Pdcl, Gipc2, Gli1, Acot2, Pax6, LOC100507656, Pex13, Cbln1, Dipk1c, Gpr180, Cdc42ep4, Stap2, Pigg, Crtam, Cbll1, Efhb, Dusp10, ZNF780B, Slc41a3, Treml1, Pepd,
Il16, Cep76, Ubn2, Wfdc5, Ttll5, Srd5a3, Zic1, ZNF799, Ppfia1, CCL3L3, Kcnk1, Dpf3, Npas3, Metrn, Lhx1, Paqr6, Htr1b, Als2, Aph1b, Homer3, Ro60, Git2, Mpzl1, Coxfa4l2, Mpeg1,
KIAA1377, Gpr37l1, Pim1, Spry3, Lhpp, Pcbp4, Cadm3, Selenom, Sec31b, Rnf19b, Snrnp200, Lrp8, Ogg1, Coro2b, KIAA2026, Reln, Ptprm, Inpp5e, Slc4a4, Vim, Rcor2, Pde5a, Fnip2, Ceacam1, Klk4,
Nexn, St3gal2, Tmem179b, Icmt, Ptpn13, Polr3k, Avpr1a, Celsr1, Phc2, En2, Sfxn5, Opn3, Kcnc1, Grin2c, Hipk2, Ppargc1b, Gng13, Elovl2, Smarcd2, Pcgf2, Ints11, Fam107b, B3galnt2, Prex2, Kitl,
Cdkn1b

Down-regulated or lower (300):
Abhd14b Actl6b Adck5 Agpat4 Ak5 Akt1 Amfr Amotl1 Anapc4 Ankrd10 Ankrd11 Ankrd46 Ap2m1 Ap2s1 Aplp1 Arf5 Arhgdia Arhgdig Arhgef1 Arpc1a Arr3 Aspdh Asphd2 Atl1 Atp11b
Atp8b2 Aurka Bag2 Bcl2l2 Begain Bend5 Bnip3 Brd8 Bscl2 Btrc C10ORF35 C15ORF57 C21ORF59 C5ORF30 C5ORF42 Cacna1h Camta1 Carm1 Cbr1 Ccdc136 Ccdc81 Cd200 Cdh8 Cdkn2c Chga
Chrm3 Clta Cmas Cnot10 Cntnap2 Comt Coro1c Cox7a2 Cox7a2l Crtac1 Csmd3 Csnk1e Cspg5 Cstf2 Cyp51 Dbnl Ddhd1 Ddi2 Ddx39a Ddx39b Dhx30 Dnajc13 Dnajc21 Dnajc8 Dpysl2
Drc3 Dus1l Dusp26 Dync1li1 Dynll1 Eid3 Eif3i Eipr1 Enah Entpd1 Epm2aip1 Erbb4 Erh Erlin1 Evi2b Evl Exosc2 Exosc7 Ezh1 F8 Fabp5 Fam171b Fam98c Fbxo45 Fbxw2
Fdft1 Flot2 Frat1 Fto Ftsj3 Fuca2 G3bp2 Gabarapl1 Gabra3 Gabrb1 Gabrb3 Galns Gclc Get3 Gga2 Gmfb Gnb2 Gng2 Gnpat Gpc1 Gpr85 Gramd1a Grin2b Gtf3c5 Hdac3
Hectd2 Herc2 Hk1 Hnrnpd Homer2 Hook2 Hs6st3 Hsd17b13 Hsp90ab1 Htr2a Ids Imp3 Insyn2a Irx3 Kars1 Kcnt2 Kcnv2 Kdm4b Keap1 KIAA0895 Kif1a Klhdc8a Lancl2 Lime1 Lingo1
Lrrc45 Lta4h Map2k4 Mapk9 Marcksl1 Matk Mc4r Memo1 Mest Mllt11 Mmachc Mns1 Pfn2 Mtif2 Mtmr6 Mybbp1a Mycbp2 Myh11 Myh4 Myl6 N4bp2l1 N4bp2l2 Naca Ndn Ndufb9
Necab2 Nipal3 Nol12 Nol3 Nol6 Nop56 Nsfl1c Nsun2 Ntpcr Nudc Nxf1 Pafah1b2 Pak3 Pam Pcsk1n Pcyox1 Pdlim7 Pfdn2 Pgrmc1 Phka2 Pla2g6 Pld3 Plk4 Pllp Ppfia3
Ppia Ppp1r12a Prelid1 Prickle2 Prkar1b Psma7 Rab27b Rab9 Rabepk Ralbp1 Ralyl Resp18 Rexo2 Rgs4 Rhob Rimbp2 Ripply3 Rpl23 Rpl27a Rpl35a Rpl5 Rpl6 Rpl8 Rps15 Rps16
Rps19 Rps21 Rps23 Rps24 Rps25 Rps28 Rps6ka4 Rps7 Rps8 Rrp7a Rsph4a Rsrc1 Rtn3 Rufy2 S100pbp Sart3 Scarb2 Scoc Sec61a2 Sgsm1 Shoc2 Skp1 Slc1a1 Slc22a17 Slc25a11
Slc25a12 Slc6a7 Smurf1 Snapc1 Sod1 Add1 Ssbp4 Ssh3 Stmn1 Stxbp6 Sugp2 Sumo1 Swi5 Syn1 Syngr3 Tbc1d14 Tcaf1 Tcea2 Tceal6 Terf1 Tfcp2 Tfpt Thap4 Thoc3 Tipin
Tmem179 Trappc6b Trex1 Tro Trpc4ap Tsc22d1 Tsen34 Tsr2 Ttc3 Tuba1b Tubb2a Tubg2 Txndc5 Uchl1 Usp11 Vgf Vps28 Vps37c Vsnl1 Wdr1 Wdr47 Wsb1 Xpo7 Ylpm1 Zfp410

Gene set: cerebellar vermis
